# meiotic recombination checkpoint signaling

Organism: Sus scrofa
Source: Gene Ontology annotations
Aspect: biological process
Evidence codes: IBA biological aspect of ancestor; IEA electronic annotation; ISS sequence or structural similarity

A signaling process that contributes to a meiotic recombination checkpoint, that acts during late prophase I (pachytene) and prevents segregation of homologous chromosomes until recombination is completed, ensuring proper distribution of the genetic material to the gametes.

Genes annotated directly (4):
- TRIP13 (thyroid hormone receptor interactor 13): involved in, IBA
- HORMAD1 (HORMA domain containing 1): involved in, ISS; IBA; IEA
- HORMAD2 (HORMA domain containing 2): involved in, IBA
- RAD1 (RAD1 checkpoint DNA exonuclease): involved in, IEA

Identifier: GO:0051598
Synonyms: meiotic recombination checkpoint; pachytene checkpoint; signal transduction involved in meiotic recombination checkpoint
Parent terms: is a meiotic cell cycle checkpoint signaling; is a negative regulation of meiotic nuclear division
